Organism: Homo sapiens
Source: Enrichr library Jensen COMPARTMENTS
Set type: proteins located in a subcellular compartment
Resource: http://compartments.jensenlab.org/

Genes (59):
ARFGEF1, CCDC97, CD2BP2, DDX23, GEMIN4, HTATSF1, LSM10, LSM11, LSM2, LSM3, LSM4, LSM5, LSM6, LSM7, LUC7L, LUC7L2, LUC7L3, NAA38, PHF5A, PPIH, PRPF18, PRPF3, PRPF31, PRPF39, PRPF4,
PRPF40A, PRPF40B, PRPF6, PRPF8, RBMX2, SART1, SF3A1, SF3A2, SF3B1, SF3B2, SF3B3, SF3B5, SF3B6, SLU7, SNRNP200, SNRNP40, SNRNP70, SNRPA, SNRPA1, SNRPB, SNRPB2, SNRPC, SNRPD1, SNRPD2, SNRPD3,
SNRPE, SNRPF, SNRPG, SNRPN, SNU13, TGS1, TXNL4A, TXNL4B, ZMAT2

Set: Small nuclear ribonucleoprotein complex
